Organism: Homo sapiens
Source: DISEASES (Jensen lab), knowledge channel; confidence from 1 to 5

Genes annotated directly: confidence 5, MedlinePlus (7):
NOTCH1 FAT1 HRAS PTEN CDKN2A PIK3CA TP53

Term: squamous cell carcinoma
A carcinoma that derives from squamous epithelial cells.
Identifier: DOID:1749
Synonyms: epidermoid carcinoma; malignant squamous cell tumor; planocellular carcinoma; SCC; squamous carcinoma; squamous carcinomas
Parent terms: is a carcinoma; is a squamous cell neoplasm
Child terms with annotated genes: head and neck squamous cell carcinoma (7)
